regulation of synaptic vesicle budding from presynaptic endocytic zone membrane (GO:0098694)
Mus musculus, miEAA, GO Annotations indirect mature

microRNAs (13):
mmu-miR-29a-3p mmu-miR-3089-5p mmu-miR-665-3p mmu-miR-876-5p mmu-miR-298-5p mmu-miR-804 mmu-miR-709 mmu-miR-706 mmu-miR-1195 mmu-miR-10a-5p mmu-miR-10b-5p mmu-miR-327 mmu-miR-339-5p
